# end stage renal disease

Organism: Danio rerio
Source: Alliance of Genome Resources disease annotations
Evidence codes: IEA electronic annotation

A chronic kidney disease is characterized by non-functioning kidneys, as the final stage in chronic kidney disease.

Associated genes (166):
- abca1a: marker via orthology, IEA based on Abca1 (Rno)
- abcc2 (ATP binding cassette subfamily C member 2): implicated via orthology, IEA based on Abcc2 (Rno)
- abcc3: marker via orthology, IEA based on Abcc3 (Rno)
- abcg1: marker via orthology, IEA based on Abcg1 (Rno)
- acat1: marker via orthology, IEA based on Acat1 (Rno)
- ace: implicated via orthology, IEA based on ACE (Hsa)
- adipoqa (adiponectin, C1Q and collagen domain containing, a): marker via orthology, IEA based on Adipoq (Rno)
- adipoqb: marker via orthology, IEA based on Adipoq (Rno)
- adipor1a: marker via orthology, IEA based on Adipor1 (Rno)
- adipor1b: marker via orthology, IEA based on Adipor1 (Rno)
- adipor2: marker via orthology, IEA based on Adipor2 (Rno)
- adrb2a (adrenoceptor beta 2, surface a): implicated via orthology, IEA based on ADRB2 (Hsa)
- adrb2b: implicated via orthology, IEA based on ADRB2 (Hsa)
- agtr2: implicated via orthology, IEA based on AGTR2 (Hsa)
- apcs (amyloid P component, serum): marker via orthology, IEA based on CRP (Hsa)
- apoa1a: marker via orthology, IEA based on APOA1 (Hsa)
- apoa1b (apolipoprotein A1b): marker via orthology, IEA based on APOA1 (Hsa)
- apoc2: marker via orthology, IEA based on APOC2 (Hsa)
- apoea: marker via orthology, IEA based on APOE (Hsa)
- apoeb: marker via orthology, IEA based on APOE (Hsa)
- arg2 (arginase 2): marker via orthology, IEA based on Arg2 (Rno)
- bcl2a: implicated via orthology, IEA based on Bcl2 (Rno)
- bdkrb1 (bradykinin receptor B1): implicated via orthology, IEA based on BDKRB1 (Hsa)
- becn1: marker via orthology, IEA based on Becn1 (Rno)
- bfb: marker via orthology, IEA based on CFB (Hsa)
- bglap: marker via orthology, IEA based on BGLAP (Hsa)
- bglapl: marker via orthology, IEA based on BGLAP (Hsa), Bglap (Rno)
- bnip3: marker via orthology, IEA based on Bnip3 (Rno)
- c6.1: implicated via orthology, IEA based on C6 (Rno)
- casr: marker via orthology, IEA based on CASR (Hsa)
- cat: marker via orthology, IEA based on Cat (Rno)
- ccl35.1: marker via orthology, IEA based on CCL3 (Hsa), Ccl5 (Rno)
- ccl35.2: implicated via orthology, IEA based on Ccl2 (Rno) | marker via orthology, IEA based on CCL3 (Hsa), Ccl2 (Rno), Ccl5 (Rno)
- ccl38.1: marker via orthology, IEA based on Ccl2 (Rno) | implicated via orthology, IEA based on CCL2 (Hsa)
- ccl38.6: implicated via orthology, IEA based on CCL2 (Hsa) | marker via orthology, IEA based on Ccl2 (Rno)
- ccr11.1: marker via orthology, IEA based on Ccr5 (Rno)
- cd28: implicated via orthology, IEA based on CTLA4 (Hsa)
- cd2ap: implicated via orthology, IEA based on Cd2ap (Mmu)
- cd40 (CD40 molecule, TNF receptor superfamily member 5): marker via orthology, IEA based on CD40 (Hsa) | implicated via orthology, IEA based on CD40 (Hsa)
- cd40lg: marker via orthology, IEA based on CD40LG (Hsa)
- cfb: marker via orthology, IEA based on CFB (Hsa)
- cfbl: marker via orthology, IEA based on CFB (Hsa)
- chga: implicated via orthology, IEA based on CHGA (Hsa)
- col1a1a: marker via orthology, IEA based on COL1A1 (Hsa)
- col1a1b: marker via orthology, IEA based on COL1A1 (Hsa)
- col4a3: implicated via orthology, IEA based on COL4A3 (Hsa)
- col4a4: implicated via orthology, IEA based on COL4A4 (Hsa)
- cpt1aa: marker via orthology, IEA based on Cpt1a (Rno)
- crp3: marker via orthology, IEA based on CRP (Hsa)
- crp4: marker via orthology, IEA based on CRP (Hsa)
- crp5: marker via orthology, IEA based on CRP (Hsa)
- crp6 (C-reactive protein 6): marker via orthology, IEA based on CRP (Hsa)
- crp7: marker via orthology, IEA based on CRP (Hsa)
- csf1a: marker via orthology, IEA based on CSF1 (Hsa)
- csf1b: marker via orthology, IEA based on CSF1 (Hsa)
- cxcr2: implicated via orthology, IEA based on CXCR2 (Hsa)
- cyba: marker via orthology, IEA based on Cyba (Rno)
- cybb: marker via orthology, IEA based on Cybb (Rno)
- cyp1a: implicated via orthology, IEA based on CYP1A1 (Hsa) | marker via orthology, IEA based on Cyp1a1 (Rno)
- cyp2y3: marker via orthology, IEA based on Cyp2c11 (Rno) | implicated via orthology, IEA based on CYP2C8 (Hsa)
- cyp3a65: marker via orthology, IEA based on Cyp3a2 (Rno)
- cyp3c1: marker via orthology, IEA based on Cyp3a2 (Rno)
- cyp3c3: marker via orthology, IEA based on Cyp3a2 (Rno)
- cyp3c4: marker via orthology, IEA based on Cyp3a2 (Rno)
- ddc: marker via orthology, IEA based on Ddc (Rno)
- drd1b (dopamine receptor D1b): implicated via orthology, IEA based on Drd1 (Rno)
- drd2a: implicated via orthology, IEA based on DRD2 (Hsa)
- drd2b: implicated via orthology, IEA based on DRD2 (Hsa)
- edn1: marker via orthology, IEA based on Edn1 (Rno)
- enpp1 (ectonucleotide pyrophosphatase/phosphodiesterase 1): implicated via orthology, IEA based on ENPP1 (Hsa)
- epor: marker via orthology, IEA based on Epor (Rno)
- epx: implicated via orthology, IEA based on MPO (Hsa)
- f5: implicated via orthology, IEA based on F5 (Hsa)
- fabp1a (fatty acid binding protein 1a, liver): marker via orthology, IEA based on Fabp1 (Rno)
- fabp1b.1: marker via orthology, IEA based on Fabp1 (Rno)
- fabp2: implicated via orthology, IEA based on FABP2 (Hsa)
- fgb: implicated via orthology, IEA based on FGB (Hsa)
- fn1a: marker via orthology, IEA based on FN1 (Hsa)
- fn1b: marker via orthology, IEA based on FN1 (Hsa)
- gckr: implicated via orthology, IEA based on GCKR (Hsa)
- ghrl: marker via orthology, IEA based on GHRL (Hsa)
- glo1: implicated via orthology, IEA based on GLO1 (Hsa)
- gsr: marker via orthology, IEA based on GSR (Hsa)
- gstm.1: implicated via orthology, IEA based on GSTM1 (Hsa)
- gstm.2: implicated via orthology, IEA based on GSTM1 (Hsa)
- gstt1a: implicated via orthology, IEA based on GSTT1 (Hsa)
- gstt1b (glutathione S-transferase theta 1b): implicated via orthology, IEA based on GSTT1 (Hsa)
- gtpbp4: implicated via orthology, IEA based on Gtpbp4 (Rno)
- hamp (hepcidin antimicrobial peptide): marker via orthology, IEA based on HAMP (Hsa), Hamp (Rno)
- hbl1: implicated via orthology, IEA based on MBL2 (Hsa)
- hbl2: implicated via orthology, IEA based on MBL2 (Hsa)
- hbl4: implicated via orthology, IEA based on MBL2 (Hsa)
- hmgcra: implicated via orthology, IEA based on Hmgcr (Rno)
- hmgcrb: implicated via orthology, IEA based on Hmgcr (Rno)
- icam3: marker via orthology, IEA based on Icam1 (Rno)
- il1b: implicated via orthology, IEA based on IL1B (Hsa), Il1b (Rno) | marker via orthology, IEA based on Il1b (Rno)
- il1fma: implicated via orthology, IEA based on IL1RN (Hsa)
- il20: marker via orthology, IEA based on IL20 (Hsa), Il20 (Rno)
- insig2: marker via orthology, IEA based on Insig2 (Rno)
- itga8: implicated via orthology, IEA based on ITGA8 (Hsa)
- itgb3a (integrin subunit beta 3a): implicated via orthology, IEA based on ITGB3 (Hsa)
- itgb3b: implicated via orthology, IEA based on ITGB3 (Hsa)
- keap1b (kelch like ECH associated protein 1b): marker via orthology, IEA based on Keap1 (Rno)
- kl: marker via orthology, IEA based on KL (Hsa), Kl (Rno)
- lcat: implicated via orthology, IEA based on Lcat (Rno)
- lepa: marker via orthology, IEA based on LEP (Hsa)
- lepb: marker via orthology, IEA based on LEP (Hsa)
- lipca: implicated via orthology, IEA based on Lipc (Rno)
- lpin1b (lipin 1b): marker via orthology, IEA based on Lpin1 (Rno)
- lpla: marker via orthology, IEA based on Lpl (Rno)
- lrp2a: marker via orthology, IEA based on Lrp2 (Rno)
- mbl2: implicated via orthology, IEA based on MBL2 (Hsa)
- mmp2 (matrix metallopeptidase 2): marker via orthology, IEA based on MMP2 (Hsa)
- mmp30: implicated via orthology, IEA based on MMP3 (Hsa)
- mpx: implicated via orthology, IEA based on MPO (Hsa)
- mthfr: implicated via orthology, IEA based on MTHFR (Hsa)
- mtor (mechanistic target of rapamycin kinase): implicated via orthology, IEA based on Mtor (Rno)
- myh9a: implicated via orthology, IEA based on MYH9 (Hsa)
- myh9b (myosin, heavy chain 9b, non-muscle): implicated via orthology, IEA based on MYH9 (Hsa)
- ngfa: implicated via orthology, IEA based on NGF (Hsa)
- ngfb: implicated via orthology, IEA based on NGF (Hsa)
- nos1: implicated via orthology, IEA based on Nos1 (Rno)
- nphs1 (NPHS1 adhesion molecule, nephrin): marker via orthology, IEA based on Nphs1 (Rno)
- nppb: marker via orthology, IEA based on NPPB (Hsa)
- nppc: marker via orthology, IEA based on NPPC (Hsa)
- nr3c1: marker via orthology, IEA based on Nr3c1 (Rno)
- pgfa: marker via orthology, IEA based on Pgf (Rno)
- pla2g7: marker via orthology, IEA based on PLA2G7 (Hsa)
- plaua: implicated via orthology, IEA based on PLAU (Hsa) | marker via orthology, IEA based on PLAU (Hsa); IEA based on PLAU (Hsa), Plau (Rno)
- plaub: marker via orthology, IEA based on PLAU (Hsa); IEA based on PLAU (Hsa), Plau (Rno) | implicated via orthology, IEA based on PLAU (Hsa)
- postna: marker via orthology, IEA based on Postn (Rno)
- pparg: implicated via orthology, IEA based on PPARG (Hsa)
- pth1a: marker via orthology, IEA based on Pth (Rno); IEA based on PTH (Hsa)
- pth1b: marker via orthology, IEA based on Pth (Rno); IEA based on PTH (Hsa)
- rela: marker via orthology, IEA based on Rela (Rno)
- rnls: marker via orthology, IEA based on RNLS (Hsa)
- scaf1: marker via orthology, IEA based on Scaf1 (Rno)
- scap: marker via orthology, IEA based on Scap (Rno)
- scarb1 (scavenger receptor class B, member 1): marker via orthology, IEA based on Scarb1 (Rno)
- sele: implicated via orthology, IEA based on SELL (Hsa)
- serpine1: implicated via orthology, IEA based on Serpine1 (Rno)
- si:ch73-208g10.1: marker via orthology, IEA based on Icam1 (Rno)
- si:dkey-78a14.4: marker via orthology, IEA based on Nat2 (Rno)
- si:dkey-78a14.5: marker via orthology, IEA based on Nat2 (Rno)
- si:rp71-1f1.5: marker via orthology, IEA based on Nat2 (Rno)
- si:zfos-411a11.2: implicated via orthology, IEA based on CYP2C8 (Hsa) | marker via orthology, IEA based on Cyp2c11 (Rno)
- slc22a2: marker via orthology, IEA based on Slc22a2 (Rno)
- slc34a1b: marker via orthology, IEA based on Slc34a1 (Rno)
- slc9a5: implicated via orthology, IEA based on SLC9A5 (Hsa)
- soat2: implicated via orthology, IEA based on Soat2 (Rno)
- srebf2: marker via orthology, IEA based on Srebf2 (Rno)
- tgfb1a: marker via orthology, IEA based on Tgfb1 (Rno)
- thbd: marker via orthology, IEA based on THBD (Hsa)
- tlr2: marker via orthology, IEA based on TLR2 (Hsa)
- tlr4ba: marker via orthology, IEA based on TLR4 (Hsa)
- tnfa: marker via orthology, IEA based on TNF (Hsa)
- tnfb: marker via orthology, IEA based on TNF (Hsa)
- tnfrsf11b: marker via orthology, IEA based on TNFRSF11B (Hsa)
- tnfrsf1a: marker via orthology, IEA based on TNFRSF1A (Hsa)
- tnfrsf1b: marker via orthology, IEA based on TNFRSF1B (Hsa)
- ucp2: implicated via orthology, IEA based on UCP2 (Hsa)
- vwf (von Willebrand factor): marker via orthology, IEA based on VWF (Hsa) | implicated via orthology, IEA based on VWF (Hsa)
- zgc:101040: marker via orthology, IEA based on Nat2 (Rno)
- zgc:103601: marker via orthology, IEA based on Nat2 (Rno)
- zmiz1a: implicated via orthology, IEA based on ZMIZ1 (Hsa)
- zmiz1b: implicated via orthology, IEA based on ZMIZ1 (Hsa)

Further genes annotated to more specific terms (2):
wt1a wt1b

Identifier: DOID:783
Synonyms: chronic kidney failure; end stage kidney disease; end stage renal failure; ESRD; STAGE 5 CHRONIC KIDNEY DISEASE
Parent terms: is a chronic kidney disease
Child terms with annotated genes: Frasier syndrome (2)
